Gene list: superficial stratum of VTTh
Species: Mus musculus (genes given as human orthologs)
Database: Harmonizome dataset Allen Brain Atlas Adult Mouse Brain Tissue Gene Expression Profiles
Set type: tissue
Association: gene-tissue associations by differential expression of gene across tissues
Measurement: gene expression by in situ hybridization

High expression (616):
SIRAL2, IFIT2, GIP, PGM5, AP3D1, REEP2, IRF2, TLE1, PEX26, GRXCR1, RPL11, GABRA5, CTSF, UNC13C, CPSF6, NLRP4, TNNT1, PSMD6, SHISA9, ZP3, PABPC1, OR4K2, TDRD5, FGFBP3, ACOT1,
ARL1, FBXL8, EIF5A, KLC3, SF3B5, GJB3, MINDY3, BCL7C, ATM, OSMR, DPH1, SLC25A41, NBEA, SERPINB2, CLK4, SFMBT2, MRI1, TPRG1, SLC25A45, PCDHA2, AMN, PPP1R27, NFKBIL1, WDR38, WFDC8,
USP51, TELO2, PDXP, TOMM6, SAA2-SAA4, SLC35E4, BTC, GTF2F1, RSRC1, SRA1, TSPOAP1, ACOT4, SLC22A25, PTPRE, HS2ST1, USP36, NDUFS3, TNFRSF25, GDAP2, GPC4, FUCA1, GPR3, CCDC121, LAT, HAUS6,
NANS, SCAF11, ACSM5, BTBD9, PDCD1LG2, DDX46, UGT1A1, GGT7, LIN37, PHEX, GBP6, GRB14, NPAS4, VSIG8, CD93, DCAKD, SENP2, CCDC169-SOHLH2, CCNO, ZFAT, CEL, LRRC7, GHDC, ZNF672, PRSS58,
TNMD, EEF1AKMT2, IL9R, SEPTIN5, BTBD7, FYCO1, PALM2AKAP2, ERCC6L2, PRDM6, HOXD4, CLIP2, REV1, YBEY, LHX4, DKK1, COPS7B, MFAP3, MTCH1, NYX, TACC3, TRIM9, CTLA4, UBALD2, CZIB, KRT12,
FBXL21P, MTFR1L, CKAP4, CRISPLD1, MYCL, ARL6IP5, TTC8, STK38, PRKD2, HAUS5, PKDREJ, SCN8A, NDUFS4, NUP37, PTGIS, CLVS2, C21orf91, BNIPL, GRINA, MSL1, SLAMF6, SH3TC2, CDH9, RPS15A, SEC24D,
TRPA1, TBC1D22A, VPS72, SIPA1L3, CSTF1, PRMT7, MMP2, CRISP1, SPON1, GNRH1, OR2T8, SH3BP5, RNF4, PKIA, RHBG, KLHL25, MDM4, MRPS28, VPS18, BRAT1, KRT8, CTNND1, MAP3K21, MAD2L1, KRT27,
ATF6, NEK1, TANC1, MTFP1, TDO2, ARSB, SLC39A6, SEPTIN10, DENND6A, SURF6, TRMT44, RASL10A, SLF2, TRIM33, CDNF, IL1R1, NR1I3, FMO4, SLC13A3, RAPGEF3, AK4, SLC44A5, CRY1, SLC25A51, IFT57,
TMEM52, NOP2, RPL18A, AREL1, BLOC1S4, LILRA5, FERMT1, BAZ1B, UHRF2, POLR3GL, PNPLA1, NOXRED1, RRAS2, RPGRIP1, FKBP5, RNF112, ZBTB6, UGT2A1, RRP9, ANKS1B, ADGRB3, SEMA5A, ZNF35, HDAC10, PPM1M,
PTPN3, OTOP3, MFAP5, TXK, KDM7A, CCDC85A, FAM110C, LY6G5B, ASF1A, CTDSP2, PLCZ1, BLTP2, SLC29A4, BHLHA9, ETV2, INPP4B, PEA15, MED12, PIAS2, CRLF1, PPP6R3, ST7, KNL1, DGKH, SLC22A6,
PJA2, CHDH, RAP1GAP, ELL3, CHST15, PRDM5, HDAC1, DNAJC5B, HOXB4, NME4, NIM1K, TUSC1, C9orf43, NOL4L, POU4F3, RHOB, GNAT1, VSIG10, GLIS3, ZNF292, ADARB2, NUP85, EGR4, KCNG3, RECQL,
PROZ, NEDD9, CASZ1, VCAM1, EHD1, MYSM1, RGS16, KCNU1, MMD2, DNM1L, ADGRF5, AXDND1, ABCE1, CNOT8, PALLD, IL5, TAB2, PI4K2B, THPO, PPP2R5D, ORAI2, NAA40, AGFG1, TERB1, TRIM26,
TCF7L2, RNF19A, DMRT1, NSF, CLEC16A, ZPLD1, SKA1, TEDDM1, COG4, SULT1B1, KCNC2, IL10, BTBD6, MTA2, BANP, DIO2, THAP11, YTHDF3, STXBP6, THOC1, IL20RB, PKP2, DAB2, OR8I2, GPR12,
FUBP1, NSMCE4A, BARX1, DSCC1, SPATA4, SELENBP1, TTC19, MS4A3, RFC2, DUSP12, ZMAT4, BPIFB3, CYSLTR2, TIPE3, SLA2, RPL19, TSPO2, TTI2, SPAM1, CARMIL1, ZNF804A, BTNL2, MEGF9, CCDC136, VGLL2,
ACTRT3, ELP2, PCDHGA4, OR6S1, DUSP18, SUZ12, AP3B2, LEMD2, ADAMTS14, GPBP1, RGS14, SEPTIN12, ERGIC1, TLX3, TMEM61, HSF2BP, GNG5, SMYD5, CNOT3, CAPG, GJC1, LHFPL6, PLEKHG1, AMER3, CRYBB3,
SH3GL1, SLC15A1, MAP3K12, ARPC5L, ZCCHC7, IL18R1, ADAMTS15, DGKA, QRICH2, GJB2, QRFP, CYP7B1, CFAP45, MFSD2B, NCK1, NRAP, DNAJC28, SERPINB13, NSMCE3, EXTL2, C1RL, NTNG1, RAB3IP, PRKCD, FAT4,
C1QL2, MUSTN1, VANGL1, TNRC6B, MVP, ITIH4, SH3D19, RAB37, ADARB1, ATP5F1D, SLC29A1, TAF9B, CDON, CYB5R4, SERBP1, FOXD1, IRAG1, RAB28, ZC3H12A, TSPAN14, JPH1, HEPHL1, SLC6A13, AP1G1, SSX2IP,
B3GALT2, PWWP2A, NFYC, CCDC177, MCM2, OR4Q3, AP5M1, DENND2B, MICALL1, IMMP2L, RECQL5, PCP4, THRAP3, IP6K2, ANXA6, DSP, EGLN1, ZNF384, EDEM2, SLC4A7, SEC23IP, FYN, SPN, CDH5, MTCL3,
NR2E3, HIGD1C, SYT9, CRTC1, RGS7, TENT4A, CACNA1C, IGF2, MB21D2, PSME2, COL1A2, TNF, CREB5, RNF126, RNASE12, P2RX7, ELMO2, AFAP1, EDC4, ERCC6L, ZNF496, LAMA1, OR51E1, ARMH1, RAB38,
CRNKL1, NUP188, NT5C3B, TBCK, HIC1, ANKRD40, ELFN2, IL1RAP, CCDC43, ATP7A, KLHL30, NSMF, SPTLC2, DHX33, RAB11B, ACOT8, CLPTM1L, PEBP4, PDP1, LRCOL1, STRA8, TSNAX, WRAP73, RNF141, KCTD6,
TOB2, CACNA1G, ABHD12B, TNRC6C, SCARB1, FCER1A, LZTR1, EDAR, ASTL, IQGAP2, DARS1, CPT1C, SUPT5H, SYT14, GCM2, CD28, POP4, ASPG, KIF16B, LYSMD4, MBTD1, C12orf57, EML3, ECHDC2, NEO1,
WHR1, PCGF6, IRF6, MICAL2, KLRB1, GALNT17, FLAD1, TIGD5, FAM163B, DDX4, KYNU, ADAM2, PPFIA2, LRRC39, ZBTB17, SFI1, XRCC2, FBN1, ZNF750, SLC8B1, SLC71A2, NOTO, MAPK14, GPC1, GABRD,
PPARD, TAFA4, TSLIG1, MLLT10, DSG2, PNMA3, AKT3, ST6GALNAC3, NR3C2, RALGAPB, CCDC159, LRRN2, DPY19L2, RAG1, HENMT1, SASH1, SFSWAP, GGA1, LYST, BOK, MRO, PCDHGB2, TENT4B, C1orf185, FBLN5,
TMEM82, BCL7A, CEP250, TOPORS, MAT2A, RGS8, NR4A3, TMC7, PLAU, ADRM1, HECA, FOXK1, ETS1, CLIP1, GPR152, CDK5R1, ATL3, NID1, TEX55, GPHA2, IL10RA, VPS35, BLM, MYOC, TERT,
SLC23A2, EDARADD, ESYT2, KCNJ9, MRC1, L3MBTL4, SAR1A, PTPRA, EPHA7, NOB1, CDC40, RRAD, TMEM181, RAB11FIP5, CCN5, CHCHD5

Low expression (622):
DIO1, ST6GALNAC4, FTMT, THUMPD2, RUBCNL, ERVFRD-1, FPGS, TSC22D1, LOC101929469, TTC9C, UBL5, TAS2R40, MYO10, STAMBPL1, TIGD3, NDUFB4, ZNF395, BEAN1, OR1D2, SP8, ZFAND2A, TMEM231, GREM1, ELMOD2, DIPK2A,
PILRB, NODAL, MTO1, BMPR1B, EMILIN3, ZNF879, SLC24A5, CTDP1, CFTR, PINX1, CLN6, INO80C, STK40, CPNE3, PCDHB14, BCLAF3, MCM3AP, BBS5, SMIM8, CEACAM19, TCF15, ADORA3, RALB, GFI1, OR4N5,
RHBDL3, BEX3, GPR62, MINPP1, RPS27A, LIN28B, CHAF1B, CRYBG2, GARIN2, GHRH, SLC17A2, ALOX5, RNASEH1, FANCD2, DACH2, KLK5, TMEM132D, CIMAP1C, ST6GALNAC1, STK11IP, GJD4, PTGER1, FCN1, TAS2R16, ZNF799,
PRMT3, ANKFN1, WDPCP, TYW3, DEPDC7, TAL2, XPNPEP2, MMP7, NSUN6, STAG2, TMEM185A, BMP10, TTK, H1-2, CCDC191, WASF3, TASP1, HTATIP2, ELF3, PPIH, NRG4, ATG7, ITGA2B, BIRC5, DNMT3A,
FCF1, XIRP2, EPOP, NKG7, UTRN, TCP11L1, YARS2, CCNH, SPTSSB, GIMAP4, NPR3, THTPA, MLANA, GRK4, EAF2, PLK3, MOB3A, RPGRIP1L, HIBCH, NPB, MRPS2, RPP21, MIEN1, SLC35F6, PREX1,
CYB561D2, CAMKMT, IRGC, FOXS1, SPMAP2L, ATP1A1, PRPS2, VRTN, YES1, MAGEA11, KATNBL1, MED23, PIGF, USO1, CNIH1, PYY, AKR1D1, ATP23, LETM2, CDKL4, MIA, CRYBA2, CLEC5A, UPB1, SPECC1L,
ARL6, LYRM9, F7, SOX5, ITFG2, SMPDL3A, ARID3A, CAPZA3, LDLRAD4, GULP1, ARTN, LSM10, PRAP1, ANKRD60, PPP1R3F, HCK, CDC42BPG, P2RX2, SPRR3, LIPH, MRPS6, LIMD1, BLOC1S1, SMIM5, DAND5,
LSG1, ISG15, RPS6KA6, FAM78B, NMB, TRPM5, GPR6, CDKN1A, USP50, ASB4, SRD5A3, ATP6AP1, C16orf54, RMDN2, CASC3, HILPDA, UBE2V2, LEO1, DNAAF9, LARS2, GKAP1, DNAAF11, ITGA2, CD3G, TBC1D23,
KRT75, TEX28, INHBE, LRRC43, EDEM1, ACACB, DYNLT2B, LRIF1, SUSD3, ARL14, ISG20, CIDEB, ADRA1A, HSPG2, CCDC18, FAM168B, RBPJ, EMC6, GOLGA5, DHX38, PLG, VAMP5, FHAD1, DND1, TBX3,
HDAC3, OR10S1, MLF1, PSMD1, CPXM1, TBX20, ZBTB40, TLX2, GYS1, LCORL, RHOQ, SYNC, MRPS23, MAB21L1, CETN3, KLF11, ETFDH, WDTC1, OC90, MMP1, SLC67A2, KLK14, GC, CCDC122, TNFRSF14,
GSTCD, MTMR6, CDC34, TMEM260, TNPO1, SCGB3A2, EPB41L5, DNAAF5, S100A8, TMEM62, KBTBD12, DNAJB7, ENY2, TSPAN15, FEZF1, H1-3, CAPSL, DPYSL2, CYB5D1, CHSY3, SOCS5, ATOX1, ARFIP1, CDC50B, SLC61A1,
TMED3, VDR, ZMPSTE24, ATP6V1A, SLC20A1, NUDCD2, C20orf96, ZBTB21, MAOB, VPS29, GATAD1, RDH16, CNGA2, CLCC1, RPAP1, CD22, ALDH16A1, METTL14, CD72, VAPA, CORIN, DOK2, GUCY2D, KRT71, HSD3B2,
HMGXB3, CCDC126, CDK15, PIERCE1, ACP6, SLC30A10, TSTD2, TEX264, UGP2, CD274, NME5, VCPKMT, HS3ST2, GTSE1, NPFF, MGARP, LRRC27, IDE, CYP24A1, TRMT9B, COPS6, AMBP, SCAMP3, SEL1L, RNF38,
ATP1B4, SAXO4, PADI4, BSDC1, AVPR1A, RFC3, UBQLN2, PHB1, ITGAX, DRC2, ANXA9, CUL4A, KRT40, NAT10, BACE1, CMC2, PTGR1, HIF1A, PPTC7, SMIM14, SLC5A11, SERINC3, ALPG, HSP90B1, PNPLA5,
SGSM3, POU2AF3, ZBTB41, EEF1E1, NME2, HOXB6, MAP3K19, KCTD8, RIDA, FANCM, RD3, GPR75, DNAH6, SNX13, VAT1L, IGSF5, CRTAM, BPI, GP1BA, KLHL14, ZNF518A, SLC5A1, SLC1A4, LAMTOR1, FOLR1,
CFAP20, INTS2, TEX35, SNRPD3, SLC5A2, TNFRSF10A, INCENP, GPX1, PLA2G2D, TTC24, TRAPPC2, ATP6V1H, MOSPD1, CFAP69, ITPKC, LNPK, NANOS3, DHX35, XKR6, SLC7A5, HOXD8, SLC7A13, DNAH14, EBNA1BP2, TRIM72,
ZNF407, PPP2R2B, PATL2, KIAA0040, APOC2, DYDC2, SLPI, PMEPA1, PITHD1, BPIFB1, NCCRP1, C4orf46, PIM3, ACTBL2, CPNE1, CD226, GINS1, DRC3, FIG4, SRBD1, CIMIP5, OR52D1, SLC16A5, LRRC73, SSU72,
SLC22A24, LIN54, CEP89, BCAS2, PSMF1, SGCA, LRRC36, ANKS6, NOG, MIA2, PLET1, PSMB1, DUSP13B, RASA2, GLB1L3, FGF23, CHST7, VPS35L, PHOX2A, CEBPG, BCKDK, ERICH6B, CHEK2, NAP1L4, CISD2,
BET1, TEX22, OMG, DNAH5, TICRR, METTL1, SMPD1, AASS, SPIDR, PCLAF, NDUFC2, TTBK1, PATL1, DEPTOR, CHIA, UBE2N, TAP1, NOP9, CD180, SPRYD4, PSMD8, HSD17B14, TMEM255B, TRARG1, DARS2,
TAS2R7, KNSTRN, CPT1A, KLKB1, SEC24C, IFT27, CCDC83, ADAM28, FASTKD2, ASB9, KRT73, SDF4, SELP, CABCOCO1, PSMG2, HOXB1, NEK9, TRMT11, COX6A1, FMNL3, TYW2, SLC22A17, SPX, SIT1, ZC3H12C,
RAB29, SENP5, NCOA7, PPP1R3D, MKRN3, COPS3, SYCE1, EFHD2, ZC2HC1C, HERC4, VSIG1, CDC14A, COL6A6, VEGFD, ZKSCAN5, HPRT1, TMTC3, PFDN1, NFKB2, N4BP3, MTOR, PAK4, TMEM207, ENSA, PSKH1,
CASTOR2, DPH7, SLC10A1, GRHL2, DENND3, ZNF628, KCNT1, SHISAL2B, AMFR, PSMB4, WNT16, FBLN2, ETFRF1, RIOX2, PPID, FOSL1, VEPH1, MRGPRX3, CSNK1G2, EPYC, ASB10, C22orf23, EPB41L1, COMMD10, DMBX1,
RAG2, CAVIN2, PRSS27, CLEC4A, TGFBR2, ATR, MOSPD3, ZNF688, SAMSN1, GNAI1, GPC2, HOXC13, IRX4, SRGAP3, ZFP2, SERPINA5, ME2, MAP2, CS, CDKAL1, NR0B2, HIKESHI, NHLH1, NFKBID, BTRC,
CCDC38, LAPTM5, FAM53C, TCEA3, DENND2C, ZNF266, RBP3, C17orf58, SNRNP35, NPAS3, CFAP36, TOMM22, OR4K5, CATSPER2, EPHA2, SCN9A, SLC49A4, RTN4IP1, IHO1, GABARAP, CYP11A1, OR10Q1, MST1, AARSD1, SUPT3H,
PCNP, NOTCH4, GCH1, CDK2AP1, SLC25A30, MAPK12, OR56A3, BIRC3, SPG11, CYP4F2, ABHD11, DSTN, BOLA1, CD79B, ZNF408, RNF168, DLEC1, ASB5, PSMD2, ADAMTSL2, GABRR1, COPS5
